Organism: Mus musculus
Source: Gene Ontology annotations
Aspect: biological process
Evidence codes: IBA biological aspect of ancestor; IDA direct assay; IEA electronic annotation; ISO sequence orthology

Genes annotated directly (2):
- Cmpk2 (cytidine/uridine monophosphate kinase 2): involved in, IBA; ISO; IEA
- Dtymk (deoxythymidylate kinase): acts upstream of or within, IDA PMID:8845311 | involved in, IEA; IBA; ISO

GO term: dTDP biosynthetic process
The chemical reactions and pathways resulting in the formation of dTDP, deoxyribosylthymine diphosphate (2'-deoxyribosylthymine5'-diphosphate).
Identifier: GO:0006233
Synonyms: dTDP anabolism; dTDP biosynthesis; dTDP formation; dTDP synthesis
Parent terms: is a pyrimidine deoxyribonucleoside diphosphate biosynthetic process; is a pyrimidine deoxyribonucleotide biosynthetic process; is a dTDP metabolic process
